# Hck-IN-1

Organism: Homo sapiens
Source: Probes & Drugs

Targets (14):
- ALDH1A1 (aldehyde dehydrogenase 1 family member A1): biochemical pActivity 4.4
- HCK (HCK proto-oncogene, Src family tyrosine kinase): biochemical pActivity 5.55
- HTT (huntingtin): biochemical pActivity 4.85
- KMT2A (lysine methyltransferase 2A): biochemical pActivity 5.05
- LMNA (lamin A/C): biochemical pActivity 4.45
- MAPK1 (mitogen-activated protein kinase 1): biochemical pActivity 4.45
- MAPT (microtubule associated protein tau): biochemical pActivity 4.88
- MCL1 (MCL1 apoptosis regulator, BCL2 family member): biochemical pActivity 5.84
- MEN1 (menin 1): biochemical pActivity 5.05
- PKM (pyruvate kinase M1/2): biochemical pActivity 5.15
- POLB (DNA polymerase beta): biochemical pActivity 4.3
- RORC (RAR related orphan receptor C): biochemical pActivity 5.78
- SAE1 (SUMO1 activating enzyme subunit 1): biochemical pActivity 4.88
- UBA2 (ubiquitin like modifier activating enzyme 2): biochemical pActivity 4.88
